Organism: Mus musculus
Source: miEAA, GO Annotations indirect mature

microRNAs (2):
- mmu-miR-24-3p
- mmu-miR-324-3p

microRNA set: triglyceride-rich lipoprotein particle clearance (GO:0071830)
